# STING-associated vasculopathy with onset in infancy ORPHA:425120

Organism: Homo sapiens
Source: Enrichr library Orphanet Augmented 2021
Set type: genes associated with a disease
Resource: http://www.orphadata.org/

Genes (101):
- ADGRE5 (adhesion G protein-coupled receptor E5)
- ANXA1 (annexin A1)
- ANXA11 (annexin A11)
- APOBEC3C (apolipoprotein B mRNA editing enzyme catalytic subunit 3C)
- APOL1 (apolipoprotein L1)
- APOL3 (apolipoprotein L3)
- ARHGDIB (Rho GDP dissociation inhibitor beta)
- ARPC1B (actin related protein 2/3 complex subunit 1B)
- B2M (beta-2-microglobulin)
- BTN3A1 (butyrophilin subfamily 3 member A1)
- BTN3A2 (butyrophilin subfamily 3 member A2)
- BTN3A3 (butyrophilin subfamily 3 member A3)
- CARD16 (caspase recruitment domain family member 16)
- CARD6 (caspase recruitment domain family member 6)
- CASP1 (caspase 1)
- CASP4 (caspase 4)
- CD44 (CD44 molecule (IN blood group))
- CD68 (CD68 molecule)
- CLEC2B (C-type lectin domain family 2 member B)
- CMAHP (cytidine monophospho-N-acetylneuraminic acid hydroxylase, pseudogene)
- CTSS (cathepsin S)
- DHX58 (DExH-box helicase 58)
- EMP3 (epithelial membrane protein 3 (MAM blood group))
- ERAP2 (endoplasmic reticulum aminopeptidase 2)
- EVI2B (ecotropic viral integration site 2B)
- FLI1 (Fli-1 proto-oncogene, ETS transcription factor)
- FLT3LG (fms related receptor tyrosine kinase 3 ligand)
- FXYD5 (FXYD domain containing ion transport regulator 5)
- GBP1 (guanylate binding protein 1)
- GBP2 (guanylate binding protein 2)
- GBP3 (guanylate binding protein 3)
- GIMAP2 (GTPase, IMAP family member 2)
- GPSM3 (G protein signaling modulator 3)
- GSDMD (gasdermin D)
- GSTK1 (glutathione S-transferase kappa 1)
- HCLS1 (hematopoietic cell-specific Lyn substrate 1)
- IFI16 (interferon gamma inducible protein 16)
- IFI35 (interferon induced protein 35)
- IFI44 (interferon induced protein 44)
- IKBKE (inhibitor of nuclear factor kappa B kinase subunit epsilon)
- IL10RB (interleukin 10 receptor subunit beta)
- IL15RA (interleukin 15 receptor subunit alpha)
- IL7R (interleukin 7 receptor)
- IRF1 (interferon regulatory factor 1)
- ITGB2 (integrin subunit beta 2)
- KLF2 (KLF transcription factor 2)
- LAPTM5 (lysosomal protein transmembrane 5)
- LGALS9 (galectin 9)
- LSP1 (lymphocyte specific protein 1)
- MLKL (mixed lineage kinase domain like pseudokinase)
- MR1 (major histocompatibility complex, class I-related)
- MVP (major vault protein)
- NLRC5 (NLR family CARD domain containing 5)
- NMI (N-myc and STAT interactor)
- OAS2 (2'-5'-oligoadenylate synthetase 2)
- PARP10 (poly(ADP-ribose) polymerase family member 10)
- PARP12 (poly(ADP-ribose) polymerase family member 12)
- PHF11 (PHD finger protein 11)
- PLAAT4 (phospholipase A and acyltransferase 4)
- PLP2 (proteolipid protein 2)
- PML (PML nuclear body scaffold)
- PSMB10 (proteasome 20S subunit beta 10)
- PSMB8 (proteasome 20S subunit beta 8)
- PSMB9 (proteasome 20S subunit beta 9)
- PTGER4 (prostaglandin E receptor 4)
- RAB27A (RAB27A, member RAS oncogene family)
- RAC2 (Rac family small GTPase 2)
- RHOG (ras homolog family member G)
- RIN3 (Ras and Rab interactor 3)
- RIPK3 (receptor interacting serine/threonine kinase 3)
- RTP4 (receptor transporter protein 4)
- RUNX1 (RUNX family transcription factor 1)
- S100A4 (S100 calcium binding protein A4)
- SAMD9 (sterile alpha motif domain containing 9)
- SAMD9L (sterile alpha motif domain containing 9 like)
- SELPLG (selectin P ligand)
- SLC8B1 (solute carrier family 8 member B1)
- SP100 (SP100 nuclear body protein)
- SP110 (SP110 nuclear body protein)
- SP140L (SP140 like nuclear body protein)
- SQOR (sulfide quinone oxidoreductase)
- SRGN (serglycin)
- STAT5A (signal transducer and activator of transcription 5A)
- STAT6 (signal transducer and activator of transcription 6)
- STING1 (stimulator of interferon response cGAMP interactor 1)
- STX11 (syntaxin 11)
- TAP1 (transporter 1, ATP binding cassette subfamily B member)
- TAPBP (TAP binding protein)
- TAPBPL (TAP binding protein like)
- TCIRG1 (T cell immune regulator 1, ATPase H+ transporting V0 subunit a3)
- TMEM71 (transmembrane protein 71)
- TNFAIP3 (TNF alpha induced protein 3)
- TNFRSF14 (TNF receptor superfamily member 14)
- TRADD (TNFRSF1A associated via death domain)
- TRIM38 (tripartite motif containing 38)
- TRPV2 (transient receptor potential cation channel subfamily V member 2)
- TSPO (translocator protein)
- TYMP (thymidine phosphorylase)
- UBA7 (ubiquitin like modifier activating enzyme 7)
- VSIR (V-set immunoregulatory receptor)
- ZFP36 (ZFP36 zinc finger CCCH-type)
